Set: increased synaptic depression
Species: Mus musculus (genes given as human orthologs)
Database: Harmonizome dataset MPO Gene-Phenotype Associations
Description: increase in the duration of the reduction of effectiveness of synaptic connections between neurons and target after repetitive stimulation (Mammalian Phenotype Ontology, MP_0002916)
Link: http://www.informatics.jax.org/searches/Phat.cgi?id=MP:0002916
Set type: phenotype
Association: gene-phenotype associations from phenotyping studies of knockout mice
Measurement: association by various assays depending on phenotype

Genes (12):
- FGF22 (fibroblast growth factor 22)
- KCNMA1 (potassium calcium-activated channel subfamily M alpha 1)
- PCLO (piccolo presynaptic cytomatrix protein)
- PIP5K1C (phosphatidylinositol-4-phosphate 5-kinase type 1 gamma)
- RAB3A (RAB3A, member RAS oncogene family)
- SYN1 (synapsin I)
- SYN2 (synapsin II)
- SYN3 (synapsin III)
- SYNJ1 (synaptojanin 1)
- SYT1 (synaptotagmin 1)
- UCHL1 (ubiquitin C-terminal hydrolase L1)
- USP14 (ubiquitin specific peptidase 14)
